Organism: Homo sapiens
Source: DSigDB
Evidence: PubChem bioassay activity

Targets (2):
- CBX1 (chromobox 1): Potency 0.006 uM
- EHMT2 (euchromatic histone lysine methyltransferase 2): Potency 17.7828 uM

Compound: cyclophosphamide
